Organism: Caenorhabditis elegans
Source: WormEnrichr library Phenotypes WormBase 2018
Set type: genes associated with a phenotype

Genes (39):
emb-3, lin-43, zyg-9, cul-1, let-92, cdc-25.1, cyk-3, pold-1, cki-1, xpo-1, sas-5, F26E4.2, egl-13, pri-1, K06A5.2, sur-6, ZK742.4, mes-1, pid-3, div-1, K02F6.7, ipla-1, pst-1, ZK742.3, ZK177.11,
pals-11, ZC434.4, paa-1, scc-3, cdk-2, mel-28, dlc-1, lin-32, src-1, Y82E9BR.10, tbx-35, lag-1, ZK742.6, pri-2

Gene list: cell division variant WBPhenotype:0000746
